ornithine translocase deficiency
Rattus norvegicus, Alliance of Genome Resources disease annotations

An amino acid metabolic disorder that has material basis in deficiency of ornithine translocase resulting in the accumulation of ammonia in the blood.

Identifier: DOID:0050720
Synonyms: HHH; HHHS; HHH syndrome; hyperornithinemia-hyperammonemia-homocitrullinemia syndrome; hyperornithinemia-hyperammonemia-homocitrullinuria; hyperornithinemia-hyperammonemia-homocitrullinuria (HHH) syndrome
Parent terms: is a syndrome; is a Hyperammonemia; is a urea cycle disorder
Evidence codes: IEA electronic annotation

Associated genes (2):
- Slc25a15 (solute carrier family 25 member 15): implicated via orthology, IEA based on CG1628 (Dme), ORT1 (Sce), SLC25A15 (Hsa)
- Slc25a2 (solute carrier family 25 member 2): implicated via orthology, IEA based on CG1628 (Dme), ORT1 (Sce)
